Organism: Rattus norvegicus
Source: Rat Genome Database, Mammalian Phenotype annotations

Genes whose perturbation gives this phenotype (2):
- Adamts16 (ADAM metallopeptidase with thrombospondin type 1 motif, 16): PMID:24983376
- Esr1 (estrogen receptor 1): PMID:24506075

Further genes annotated to more specific terms (9):
- Ahr (aryl hydrocarbon receptor)
- Bckdk (branched chain ketoacid dehydrogenase kinase)
- Brca2 (BRCA2, DNA repair associated)
- Bscl2 (BSCL2 lipid droplet biogenesis associated, seipin)
- Dnd1 (DND microRNA-mediated repression inhibitor 1)
- Sbf1 (SET binding factor 1)
- Spata22 (spermatogenesis associated 22)
- Tp53 (tumor protein p53)
- Wwox (WW domain-containing oxidoreductase)

Phenotype: small testis
reduced size of the male reproductive glands
Identifier: MP:0001147
Synonyms: decreased testis size; microorchidism; microrchidia; reduced testis size; small male gonad; small testes
Parent terms: is a small gonad; is a abnormal testis size
Child terms with annotated genes: testis hypoplasia (1); testicular atrophy (1); decreased testis weight (8)
